STH (Homo sapiens): relations recorded in curated interaction databases

STH interacts with APP (IntAct) [PMID 32814053]; CSTF2 (IntAct/BioGRID) [PMID 32296183]; CSTF2T (IntAct/BioGRID) [PMID 32296183]; FRS3 (IntAct/BioGRID) [PMID 32296183]; MKRN3 (IntAct/BioGRID) [PMID 32296183]; NTAQ1 (IntAct/BioGRID) [PMID 32296183]; PEF1 (IntAct/BioGRID) [PMID 32296183]; PITX1 (IntAct/BioGRID) [PMID 32296183]; POGZ (IntAct/BioGRID) [PMID 32296183]; PRDX6 (BioGRID) [PMID 16186110]; SMARCD1 (IntAct/BioGRID) [PMID 32296183]; SNRPC (IntAct/BioGRID) [PMID 32296183]; SOHLH1 (IntAct/BioGRID) [PMID 32296183]; SUOX (IntAct/BioGRID) [PMID 32296183]; TFG (IntAct/BioGRID) [PMID 32296183]; TLX3 (IntAct/BioGRID) [PMID 32296183]; VPS37C (IntAct/BioGRID) [PMID 32296183].